Organism: Danio rerio
Source: Gene Ontology annotations
Aspect: molecular function
Evidence codes: IBA biological aspect of ancestor; IEA electronic annotation

Genes annotated directly (2):
- chst3a: enables, IEA
- chst1: enables, IEA; IBA

GO term: keratan sulfotransferase activity
Catalysis of the reaction: 3'-phosphoadenosine 5'-phosphosulfate + keratan = adenosine 3',5'-bisphosphate + keratan 6'-sulfate.
Identifier: GO:0045130
Synonyms: keratan sulfate Gal-6-sulfotransferase activity; keratan sulphotransferase activity
Parent terms: is a proteoglycan sulfotransferase activity
